tail mesenchyme derived from neural crest
Mus musculus, Alliance of Genome Resources curated wild-type expression

Identifier: EMAPA:16750
Parent terms: is a mesenchyme derived from neural crest; part of tail mesenchyme
Aspect: anatomical structure

Genes expressed here (14):
- Gpnmb (glycoprotein (transmembrane) nmb): (TS19, RNA in situ) PMID:19493314
- Septin9 (septin 9): (TS17, RNA in situ) PMID:12039034
- Dach1 (dachshund family transcription factor 1): (TS20, RNA in situ) PMID:9915577
- Dct (dopachrome tautomerase): (TS20, RNA in situ) PMID:8806824; (TS20, RNA in situ) PMID:10364428; 4 more
- Tyr (tyrosinase): (TS19, RNA in situ) PMID:19493314
- Nav1 (neuron navigator 1): (TS21, RNA in situ) PMID:15797708
- Kit (Kit proto-oncogene receptor tyrosine kinase): (TS19, RNA in situ) PMID:10364428; (TS19, immunohistochemistry) PMID:9510032
- Frzb (frizzled-related protein): (TS15, RNA in situ) PMID:10654605
- Mitf (melanogenesis associated transcription factor): (TS18, RNA in situ) PMID:9510032; (TS19, immunohistochemistry) PMID:9510032; 4 more
- Mef2c (myocyte enhancer factor 2C): (TS21, RNA in situ) PMID:8026334
- Pmel (premelanosome protein): (TS20, RNA in situ) PMID:39555938; (TS19, RNA in situ) PMID:39555938; 1 more
- Sox10 (SRY (sex determining region Y)-box 10): (TS17, RNA in situ) PMID:30661984; (TS19, RNA in situ) PMID:30661984
- Mef2a (myocyte enhancer factor 2A): (TS21, RNA in situ) PMID:8026334
- Cdh6 (cadherin 6): (TS20, RNA in situ) PMID:9126293
